Organism: Canis lupus familiaris
Source: Gene Ontology annotations
Aspect: molecular function
Evidence codes: IBA biological aspect of ancestor; IEA electronic annotation

Genes annotated directly (2):
- FBL (fibrillarin): enables, IBA; IEA
- FBLL1 (fibrillarin like rRNA 2'-O-methyltransferase 1): enables, IBA; IEA

GO term: histone H2AQ104 methyltransferase activity
Catalysis of the reaction: L-glutamine(104)-[histone H2A] + S-adenosyl-L-methionine = N(5)-methyl-L-glutamine(104)-[histone H2A] + S-adenosyl-L-homocysteine + H+. Note that this corresponds to Q105 in yeast.
Identifier: GO:1990259
Synonyms: histone glutamine methylase activity; histone glutamine methyltransferase activity; histone-glutamine methyltransferase activity; histone-glutamine N-methyltransferase activity
Parent terms: is a protein-glutamine N-methyltransferase activity; is a histone H2A methyltransferase activity
